# Dermal Dendritic cell - Skin

Organism: Homo sapiens
Source: Enrichr library HuBMAP ASCTplusB augmented 2022
Set type: marker genes of a cell type
Resource: https://hubmapconsortium.github.io/ccf-asct-reporter/

Genes (102):
ACKR1, ADAP2, AIF1, ALOX12B, ALOX5, APOBR, ARHGAP30, ARHGEF15, ASGR2, AZGP1, BTK, C1QA, C1QB, C1QC, CBFA2T3, CCL19, CCL21, CCR1, CCR5, CD1C, CD209, CD300A, CD86, CD93, CDH5,
CLEC10A, CLEC5A, CMA1, CTSG, CYBB, CYP4F22, CYTH4, F13A1, FCGR2B, FCGR2C, FCGR3A, FGD2, FGR, FLT3, FOLR2, FPR3, GIMAP6, GIMAP8, GJA4, HAL, HCK, HDC, HK3, IL10RA, IRAG2,
IRF8, ITGAE, ITGAM, KCNQ1, LILRB2, LIPN, LY86, LYVE1, LYZ, MARCO, MMRN1, MNDA, MPEG1, MRC1, MS4A14, MS4A4A, MS4A6A, MS4A7, NAPSB, NCF4, NFAM1, NOD2, P2RX1, P2RY13, P2RY14,
PARVG, PECAM1, PIK3R5, PIK3R6, PLEK, PLVAP, RAMP3, RNASE1, RNASE6, SELE, SELP, SEMA3G, SIGLEC1, SLC5A1, SLCO2B1, SPARCL1, SPI1, STAB1, TIFAB, TLR8, TMC8, TMEM273, TYROBP, VSIG4, WDFY4,
XCR1, XKRX
